lipoate synthase activity
Saccharomyces cerevisiae S288C, Gene Ontology annotations

Catalysis of the reaction: [[Fe-S] cluster scaffold protein carrying a second [4Fe-4S]2+ cluster] + N(6)-octanoyl-L-lysyl-[protein] + 2 oxidized [2Fe-2S]-[ferredoxin] + 2 S-adenosyl-L-methionine + 4 H+ = [[Fe-S] cluster scaffold protein] + N(6)-[(R)-dihydrolipoyl]-L-lysyl-[protein] + 4 Fe3+ + 2 hydrogen sulfide + 2 5'-deoxyadenosine + 2 L-methionine + 2 reduced [2Fe-2S]-[ferredoxin].

Identifier: GO:0016992
Synonyms: lipoic acid synthase
Parent terms: is a sulfurtransferase activity
Aspect: molecular function
Evidence codes: IBA biological aspect of ancestor; IEA electronic annotation; ISA sequence alignment

Genes annotated directly (1):
- LIP5 (lipoate synthase): enables, IEA; IBA; ISA PMID:8349643
